Gene set: peptide catabolic process
Species: Homo sapiens
Database: Harmonizome dataset GO Biological Process Annotations 2025
Description: The chemical reactions and pathways resulting in the breakdown of peptides, compounds of 2 or more (but usually less than 100) amino acids where the alpha carboxyl group of one is bound to the alpha amino group of another. (Gene Ontology, GO_0043171)
Link: http://amigo.geneontology.org/amigo/term/GO:0043171
Set type: biological process
Association: gene-biological process associations from curated gene annotations
Measurement: association by literature curation

Genes (17):
ACD, ACE, ADAMTS13, ANPEP, CPA4, CPQ, CTSH, ENPEP, ERAP1, ERAP2, IDE, LNPEP, LTA4H, LVRN, NAALADL1, NPEPPS, TRHDE
